EGR4 (early growth response 4)
Homo sapiens, TFLink, small-scale evidence

Targets (2):
- IL2 (interleukin 2): inferred by curator [TRED]; PMID 17202159
- TNF (tumor necrosis factor): inferred by curator [TRED]; PMID 17202159
